Organism: Homo sapiens
Source: Harmonizome dataset Reactome Pathways 2024
Set type: pathway
Association: protein-pathway associations from curated pathways
Measurement: association by literature curation

Genes (12):
CYP2S1, CYP4F3, CYP4B1, CYP4A11, CYP2U1, CYP4F22, CYP2W1, CYP4F2, CYP4A22, CYP4F11, CYP2D6, CYP3A43

Gene set: Miscellaneous substrates
Link: https://reactome.org/PathwayBrowser/#/R-HSA-211958
